Palmitoylethanolamide
Homo sapiens, DSigDB

Evidence: PubChem bioassay activity

Targets (2):
- CYP1A2 (cytochrome P450 family 1 subfamily A member 2)
- MC4R (melanocortin 4 receptor)
